Disease: Corneal Dystrophy, Fuchs Endothelial, 6
Species: Homo sapiens
Database: Rat Genome Database disease ontology annotations
Identifier: DOID:9002352
Synonyms: FECD6
Parent terms: is a Fuchs' endothelial dystrophy
Evidence codes: EXP inferred from experiment; IAGP association of genotype and phenotype

Genes annotated directly (1):
- ZEB1 (zinc finger E-box binding homeobox 1): EXP from CTD; IAGP from ClinVar; IAGP from OMIM; 3 more
